# regulation of epidermal cell differentiation

Organism: Mus musculus
Source: miEAA, miRPathDB GO Biological process mature

microRNAs (12):
- mmu-miR-34a-5p
- mmu-miR-23a-3p
- mmu-miR-532-5p
- mmu-miR-449b
- mmu-miR-135a-5p
- mmu-miR-449c-5p
- mmu-miR-582-5p
- mmu-miR-449a-5p
- mmu-miR-135b-5p
- mmu-miR-511-5p
- mmu-miR-34c-5p
- mmu-miR-23b-3p
